Organism: Gallus gallus
Source: Gene Ontology annotations
Aspect: biological process
Evidence codes: IBA biological aspect of ancestor; IEA electronic annotation

Genes annotated directly (2):
- CRHBP (corticotropin releasing hormone binding protein): involved in, IBA; IEA
- GHSR (growth hormone secretagogue receptor): involved in, IBA; IEA

Genes annotated directly: involved in, IBA (13):
FSHR LGR6 LHCGR NR1D1 NR1D2 NR5A1 NR5A2 OSTN PPARA PPARG RXFP1 RXFP2 TSHR

Genes annotated directly: involved in, IEA (12):
- ADIPOR1 (adiponectin receptor 1)
- ASIP (agouti signaling protein)
- LATS2 (large tumor suppressor kinase 2)
- RXRA (retinoid X receptor alpha)
- LATS1 (large tumor suppressor kinase 1)
- CRHR1 (corticotropin releasing hormone receptor 1)
- KDM3A (lysine demethylase 3A)
- TRH (thyrotropin releasing hormone)
- NR1H3 (nuclear receptor subfamily 1 group H member 3)
- AGRP (agouti related neuropeptide)
- CRHR2 (corticotropin releasing hormone receptor 2)
- THRA (thyroid hormone receptor alpha)

Further genes annotated to more specific terms (56):
THRB, RARB, LOC419080, WBP2, DDX5, HNF4beta, ADIPOQ, ZDHHC7, PAQR8, PRLR, A0A8V0XAB0, ABHD2, ZMIZ1, TMF1, KDM4C, ESRRB, PRKAA2, TRIP4, APPL2, NCOA3, ESR2, ESRRG, SSTR5, PGR, SSTR4,
C1orf116, SNW1, NR3C1, RWDD1, UBR5, MED1, YWHAH, AR, PTF1A, SSTR1, RXRG, PIM1, NKX3-1, RARA, DDX17, SRC, PPARGC1B, POU4F2, SSTR2, A0A8V0ZYL9, PARK7, PAQR7, ESR1, GPER1, PRL,
ACTN4, VDR, NEDD4, SSTR3, UBE3A, PDE3A

GO term: hormone-mediated signaling pathway
The series of molecular signals mediated by the detection of a hormone.
Identifier: GO:0009755
Synonyms: hormone mediated signalling
Parent terms: is a signal transduction; part of cellular response to hormone stimulus
Child terms with annotated genes: thyroid hormone receptor signaling pathway (3); adiponectin-activated signaling pathway (4); prolactin signaling pathway (2); somatostatin signaling pathway (5); steroid hormone receptor signaling pathway (39); retinoic acid receptor signaling pathway (13); vitamin D receptor signaling pathway (3)
